Organism: Bos taurus
Source: Gene Ontology annotations
Aspect: biological process
Evidence codes: IEA electronic annotation

Genes annotated directly (1):
- UQCRQ (ubiquinol-cytochrome c reductase complex III subunit VII): involved in, IEA

GO term: pyramidal neuron development
The progression of a pyramidal neuron from its initial formation to its mature state.
Identifier: GO:0021860
Parent terms: is a forebrain neuron development; part of pyramidal neuron differentiation
